# positive regulation of cytoplasmic stress granule assembly

Organism: Rattus norvegicus
Source: Gene Ontology annotations
Aspect: biological process
Evidence codes: IEA electronic annotation; IMP mutant phenotype; ISO sequence orthology; ISS sequence or structural similarity

Any process that starts or increases the rate, frequency or extent of cytoplasmic stress granule assembly, the aggregation, arrangement and bonding together of proteins and RNA molecules to form a cytoplasmic stress granule.

Genes annotated directly (6):
- Ubap2l (ubiquitin associated protein 2-like): involved in, IEA; ISO
- Becn1 (beclin 1): involved in, IMP PMID:30404558
- Atg5 (autophagy related 5): involved in, IMP PMID:30404558
- Hif1a (hypoxia inducible factor 1 subunit alpha): involved in, IMP PMID:30404558
- Hsf1 (heat shock transcription factor 1): involved in, IMP PMID:30404558
- Caprin1 (cell cycle associated protein 1): involved in, ISS; ISO

Identifier: GO:0062029
Parent terms: is a regulation of cytoplasmic stress granule assembly; is a positive regulation of organelle assembly
Regulates: positively regulates cytoplasmic stress granule assembly
